P4.p
Caenorhabditis elegans, WormBase anatomy annotations

descendent cell of post-embryonic blast cell P4, posterior.

Identifier: WBbt:0006892
Parent terms: is a post-embryonic cell
Child terms with annotated genes: P4.p male (3); P4.p hermaphrodite (63)

Genes expressed here (4):
- lag-1 (Suppressor of hairless protein homolog): WBPaper00060145
- lin-12 (lin-12/Notch intracellular domain): WBPaper00064269
- lin-39 (Homeobox protein lin-39): WBPaper00029329
- nlp-26 (Neuropeptide-Like Protein): WBPaper00059670

Further genes annotated to more specific terms (62):
- acds-10 (Acyl-CoA dehydrogenase family member 11)
- alg-1 (Protein argonaute-1)
- alx-1 (Apoptosis-linked gene 2-interacting protein X 1)
- apr-1 (Adenomatous polyposis coli protein;Adenomatous polyposis coli protein-related protein 1)
- atg-4.1 (Cysteine protease atg-4.1)
- bar-1 (Beta-catenin/armadillo-related protein 1)
- ceh-20 (Homeobox protein ceh-20)
- chw-1 (CHp/Wrch Rho-like protein homolog)
- cki-1 (Cyclin-dependent kinase inhibitor 1)
- cki-2 (Cyclin-dependent kinase inhibitor domain-containing protein)
- dab-1 (PID domain-containing protein)
- daf-12 (Nuclear hormone receptor HR3;Nuclear hormone receptor family member daf-12)
- ddb-1 (DNA damage-binding protein 1)
- dpl-1 (Transcription factor dpl-1)
- dpy-22 (Mediator of RNA polymerase II transcription subunit 12)
- ect-2 (Protein ECT2)
- egl-18 (Putative transcription factor egl-18)
- eor-1 (C2H2-type domain-containing protein;Zinc finger protein)
- eor-2 (EOR-2)
- eps-8 (SAM domain-containing protein;SH3 domain-containing protein)
- evl-20 (ADP-ribosylation factor-like protein 2)
- gon-14 (HAT C-terminal dimerization domain-containing protein)
- lag-2 (Protein lag-2)
- let-23 (Receptor tyrosine-protein kinase let-23;receptor protein-tyrosine kinase)
- let-418 (Protein let-418)
- let-502 (Rho-associated protein kinase let-502)
- let-60 (Ras protein let-60)
- let-765 (Protein strawberry notch homolog)
- lin-13 (Zinc finger protein lin-13)
- lin-14 (Protein lin-14)
- lin-17 (Frizzled-4)
- lin-25 (Protein lin-25)
- lin-31 (Protein lin-31)
- lin-35 (Retinoblastoma-like protein homolog lin-35)
- lin-36 (Protein lin-36)
- lin-53 (putative histone-binding protein lin-53)
- lip-1 (Dual specificity protein phosphatase lip-1)
- mir-84 (ncRNA)
- nhr-25 (Nuclear hormone receptor family member nhr-25)
- osm-11 (Notch ligand osm-11)
- plx-1 (Sema domain-containing protein)
- pry-1 (Axin-like protein pry-1)
- puf-8 (PUM-HD domain-containing protein)
- ref-2 (Zinc finger transcription factor ref-2)
- sel-1 (S5 DRBM domain-containing protein)
- sel-2 (Putative neurobeachin homolog)
- sel-8 (Protein lag-3)
- sem-4 (Spalt-like protein sem-4)
- sem-5 (Sex muscle abnormal protein 5)
- set-1 (Histone-lysine N-methyltransferase set-1;SET domain-containing protein)
- set-16 (PHD-type domain-containing protein)
- set-2 (Histone-lysine N-methyltransferase set-2)
- smo-1 (Small ubiquitin-related modifier)
- smp-1 (Sema domain-containing protein;Semaphorin-1A)
- sop-3 (Mediator complex subunit 1;Mediator of RNA polymerase II transcription subunit 1.1)
- sur-2 (Mediator of RNA polymerase II transcription subunit 23)
- sur-5 (Acetoacetyl-CoA synthetase)
- trr-1 (Transcription-associated protein 1)
- unc-62 (Homeobox protein unc-62)
- vav-1 (Protein vav;Protein vav-1)
- vrk-1 (Serine/threonine-protein kinase VRK1)
- wdr-5.1 (WD repeat-containing protein wdr-5.1)
